Organism: Homo sapiens
Source: Enrichr library Virus-Host PPI P-HIPSTer 2020
Set type: human proteins that interact, or are predicted to interact, with a virus or viral protein
Resource: http://phipster.org/

Genes (14):
BRCA1, GRB2, MAST2, PTPN4, SFN, SRC, STAT1, STAT3, YWHAB, YWHAE, YWHAG, YWHAH, YWHAQ, YWHAZ

Gene list: Rabies lyssavirus transmembrane glycoprotein G
